Organism: Xenopus laevis
Source: Gene Ontology annotations
Aspect: molecular function
Evidence codes: IEA electronic annotation

Genes annotated directly (3):
- prkg1.L: enables, IEA
- prkg1.S: enables, IEA
- prkg2.L: enables, IEA

GO term: cGMP-dependent protein kinase activity
cGMP dependent catalysis of the reaction: ATP + a protein = ADP + a phosphoprotein.
Identifier: GO:0004692
Parent terms: is a cyclic nucleotide-dependent protein kinase activity
